# hypospadias

Organism: Mus musculus
Source: Rat Genome Database disease ontology annotations
Evidence codes: IEP expression pattern; ISO sequence orthology

A physical disorder characterized by an abnormally placed urethral opening on the underside of the penis or on the perineum.

Genes annotated directly (72):
- Fscn3 (fascin actin-bundling protein 3): ISO from ClinVar PMID:25741868
- Atf3 (activating transcription factor 3): ISO from CTD PMID:18001166
- Dnmt3a (DNA methyltransferase 3A): ISO from ClinVar PMID:25741868
- Usp9x (ubiquitin specific peptidase 9, X chromosome): ISO from ClinVar PMID:25741868
- Gstm1 (glutathione S-transferase, mu 1): ISO PMID:21300689
- Camta1 (calmodulin binding transcription activator 1): ISO from ClinVar PMID:25741868
- Mir494 (microRNA 494): IEP PMID:32413360
- Kif1a (kinesin family member 1A): ISO from ClinVar PMID:25741868
- Nono (non-POU-domain-containing, octamer binding protein): ISO from ClinVar PMID:25741868
- Sbds (SBDS ribosome maturation factor): ISO from ClinVar PMID:12496757
- Slc27a4 (solute carrier family 27 (fatty acid transporter), member 4): ISO from ClinVar PMID:14985385
- Rlim (ring finger protein, LIM domain interacting): ISO from ClinVar PMID:25741868
- mt-Tl1 (tRNA leucine 1, mitochondrial): ISO from ClinVar PMID:10799437
- Mamld1 (mastermind-like domain containing 1): ISO from CTD PMID:21559465
- Huwe1 (HECT, UBA and WWE domain containing 1): ISO from ClinVar PMID:25741868
- Dgkk (diacylglycerol kinase kappa): ISO from CTD PMID:21113153
- Syvn1 (synovial apoptosis inhibitor 1, synoviolin): ISO from ClinVar PMID:25741868
- Fgf8 (fibroblast growth factor 8): ISO PMID:19464577
- Fig4 (FIG4 phosphoinositide 5-phosphatase): ISO from ClinVar PMID:25741868
- Kmt2a (lysine (K)-specific methyltransferase 2A): ISO from ClinVar PMID:25741868
- Tcf20 (transcription factor 20): ISO from ClinVar PMID:25741868
- Ddx46 (DEAD box helicase 46): ISO from ClinVar PMID:25741868
- Zeb1 (zinc finger E-box binding homeobox 1): ISO PMID:27794206
- Hoxa13 (homeobox A13): ISO PMID:27079746
- Wdr45 (WD repeat domain 45): ISO from ClinVar PMID:28492532
- Hoxd13 (homeobox D13): ISO from ClinVar PMID:22233338; ISO PMID:27079746
- Hhip (Hedgehog-interacting protein): ISO from CTD PMID:31568847
- Fos (Fos proto-oncogene, AP-1 transcription factor subunit): ISO PMID:33618583
- Phf6 (PHD finger protein 6): ISO from ClinVar PMID:12415272
- Fgf10 (fibroblast growth factor 10): ISO PMID:19464577
- Acox1 (acyl-Coenzyme A oxidase 1, palmitoyl): ISO from ClinVar PMID:25741868
- Cyp1a1 (cytochrome P450, family 1, subfamily a, polypeptide 1): ISO PMID:15579657
- Gli3 (GLI-Kruppel family member GLI3): ISO PMID:27079746
- Arcn1 (archain 1): ISO from ClinVar PMID:25741868
- Ets1 (Ets proto-oncogene 1, transcription factor): ISO from ClinVar PMID:25741868
- Ankrd11 (ankyrin repeat domain 11): ISO from ClinVar PMID:25741868
- Mid1 (midline 1): ISO from ClinVar PMID:25741868
- Ogt (O-linked N-acetylglucosamine (GlcNAc) transferase (UDP-N-acetylglucosamine:polypeptide-N-acetylglucosaminyl transferase)): ISO from ClinVar PMID:25741868
- Pacs1 (phosphofurin acidic cluster sorting protein 1): ISO from ClinVar PMID:25741868
- Sdha (succinate dehydrogenase complex, subunit A, flavoprotein (Fp)): ISO from ClinVar PMID:20484225
- Hsd3b1 (hydroxy-delta-5-steroid dehydrogenase, 3 beta- and steroid delta-isomerase 1): ISO PMID:14764821
- Ep300 (E1A binding protein p300): ISO from ClinVar PMID:25741868
- Zfx (zinc finger protein X-linked): ISO from ClinVar PMID:25741868
- Dyrk1a (dual-specificity tyrosine phosphorylation regulated kinase 1a): ISO from ClinVar PMID:25944381
- Akr1c21 (aldo-keto reductase family 1, member C21): ISO from ClinVar PMID:25741868
- Atrx (ATRX, chromatin remodeler): ISO from ClinVar PMID:10995512
- Pik3ca (phosphatidylinositol-4,5-bisphosphate 3-kinase catalytic subunit alpha): ISO from ClinVar PMID:16822308
- Srd5a2 (steroid 5 alpha-reductase 2): ISO from ClinVar PMID:25741868 | susceptibility, ISO PMID:10514539
- Nf1 (neurofibromin 1): ISO from ClinVar PMID:10677298
- Prr12 (proline rich 12): ISO from ClinVar PMID:25741868
- Wnt8a (WNT family member 8A): ISO from ClinVar PMID:25741868
- Notch2 (notch 2): ISO from ClinVar PMID:21378985
- Gstt1 (glutathione S-transferase, theta 1): ISO PMID:21300689
- Wnt11 (WNT family member 11): ISO from ClinVar PMID:25741868
- Vars2 (valyl-tRNA synthetase 2, mitochondrial): ISO from ClinVar PMID:25741868
- Setbp1 (SET binding protein 1): ISO from ClinVar PMID:25741868
- Nedd4l (neural precursor cell expressed, developmentally down-regulated gene 4-like): IEP PMID:32413360
- Kdm3b (KDM3B lysine (K)-specific demethylase 3B): ISO from ClinVar PMID:25741868
- Cc2d2a (coiled-coil and C2 domain containing 2A): ISO from ClinVar PMID:19574260
- Mir200c (microRNA 200c): ISO PMID:27794206
- Snd1 (staphylococcal nuclease and tudor domain containing 1): ISO from ClinVar PMID:25741868
- Cbs (cystathionine beta-synthase): ISO from ClinVar PMID:25741868
- Nr5a1 (nuclear receptor subfamily 5, group A, member 1): ISO from ClinVar PMID:25741868
- Trrap (transformation/transcription domain-associated protein): ISO from ClinVar PMID:25741868
- Ppbp (pro-platelet basic protein): ISO PMID:37059017
- Commd8 (COMM domain containing 8): ISO from ClinVar PMID:25741868
- Ar (androgen receptor): ISO PMID:15472213; ISO PMID:23386417
- Qars1 (glutaminyl-tRNA synthetase 1): ISO from ClinVar PMID:25741868
- Fgfr2 (fibroblast growth factor receptor 2): ISO PMID:19464577
- Smad3 (SMAD family member 3): ISO PMID:27794206
- Kat6b (K(lysine) acetyltransferase 6B): ISO from ClinVar PMID:25741868
- Esr2 (estrogen receptor 2 (beta)): ISO PMID:17579196 | susceptibility, ISO PMID:17579196

Genes annotated directly: ISO from ClinVar (6):
- Baz2b (bromodomain adjacent to zinc finger domain, 2B)
- Cul4b (cullin 4B)
- Mtor (mechanistic target of rapamycin kinase)
- Puf60 (poly-U binding splicing factor 60)
- Rph3a (rabphilin 3A)
- Usp7 (ubiquitin specific peptidase 7)

Shown not to apply (1):
- Cyp1a1 : no association, ISO PMID:21300689

Further genes annotated to more specific terms (4):
Chd7, Cdh11, Kctd1, Sox9

Identifier: DOID:10892
Synonyms: familial hypospadias; hypospadia
Parent terms: is a physical disorder; is a penile disease; is a Urogenital Abnormalities
Child terms with annotated genes: Opitz GBBB syndrome (1); Guttmacher syndrome (1); scalp-ear-nipple syndrome (1); Hypospadias 1, X-Linked (1); Pseudovaginal Perineoscrotal Hypospadias (3); Hypospadias 2, X-Linked (1); Hypospadias, Hypertelorism, Upper Lid Coloboma, and Mixed-Type Hearing Loss (1)
